negative regulation of transforming growth factor beta receptor signaling pathway (GO:0030512)
Mus musculus, miEAA, GO Annotations mature

microRNAs (2):
- mmu-miR-15b-5p
- mmu-miR-326-3p
